# Acral self-healing collodion baby

Organism: Homo sapiens
Source: Orphanet rare diseases and associated genes

A variant of self-healing collodion baby (SHCB) characterized by the presence at birth of a collodion membrane only at the extremities.

Associated genes (1):
- TGM1 (transglutaminase 1): disease-causing germline mutation(s), PMID:19500103

Identifier: ORPHA:281127
Parent terms: is a Autosomal recessive congenital ichthyosis
